intrinsic apoptotic signaling pathway in response to oxidative stress
Homo sapiens, Gene Ontology annotations

The series of molecular signals in which an intracellular signal is conveyed to trigger the apoptotic death of a cell. The pathway is induced in response to oxidative stress, a state often resulting from exposure to high levels of reactive oxygen species, and ends when the execution phase of apoptosis is triggered.

Identifier: GO:0008631
Synonyms: oxidative stress-induced intrinsic apoptotic signaling pathway
Parent terms: is a intrinsic apoptotic signaling pathway
Child terms with annotated genes: neuron intrinsic apoptotic signaling pathway in response to oxidative stress (2); intrinsic apoptotic signaling pathway in response to hydrogen peroxide (3)
Aspect: biological process
Evidence codes: IBA biological aspect of ancestor; IDA direct assay; IEA electronic annotation; IMP mutant phenotype; ISS sequence or structural similarity; NAS non-traceable author statement; TAS traceable author statement

Genes annotated directly (12):
- STK24 (serine/threonine kinase 24): involved in, IMP PMID:19604147
- GSKIP (GSK3B interacting protein): involved in, IMP PMID:25920809
- DIABLO (diablo IAP-binding mitochondrial protein): involved in, IBA
- JAK2 (Janus kinase 2): involved in, IEA
- ZNF622 (zinc finger protein 622): involved in, IDA PMID:21771788
- UACA (uveal autoantigen with coiled-coil domains and ankyrin repeats): involved in, IBA
- MAP3K5 (mitogen-activated protein kinase kinase kinase 5): involved in, IDA PMID:21771788; IDA PMID:26095851; IBA
- PDK1 (pyruvate dehydrogenase kinase 1): involved in, IMP PMID:18541534
- CYP1B1 (cytochrome P450 family 1 subfamily B member 1): involved in, ISS; IEA
- ARL6IP5 (ARF like GTPase 6 interacting protein 5): involved in, IDA PMID:18387645
- PRODH (proline dehydrogenase 1): involved in, NAS PMID:9305847
- PRKCD (protein kinase C delta): involved in, TAS PMID:24522549

Further genes annotated to more specific terms (4):
STK25, MAP2K4, PDCD10, DAXX
